Gene set: abnormal leukocyte morphology
Species: Mus musculus (genes given as human orthologs)
Database: Harmonizome dataset MPO Gene-Phenotype Associations
Description: any structural anomaly of nucleated cells of the myeloid or lymphoid lineages, found in blood or other tissue (Mammalian Phenotype Ontology, MP_0008246)
Link: http://www.informatics.jax.org/searches/Phat.cgi?id=MP:0008246
Set type: phenotype
Association: gene-phenotype associations from phenotyping studies of knockout mice
Measurement: association by various assays depending on phenotype

Genes (1368):
ABCB1, ABCC10, ABCD1, ABCD2, ABCG1, ABCG5, ABHD12, ABHD5, ABL1, ABRAXAS2, ACE, ACKR3, ACKR4, ACP2, ACSL3, ACVR2A, ADA, ADAM8, ADCYAP1, ADGRB1, ADGRE1, ADGRE5, ADGRF5, ADIPOQ, ADM,
ADRB2, ADRM1, AFF1, AGER, AGR2, AHNAK, AHR, AICDA, AIM2, AIRE, AKAP13, AKAP9, AKR1A1, ALG13, ALOX15, ALPL, AMPD3, ANK1, ANKH, ANKRD11, ANPEP, AP1G1, APC, APEX2, APLF,
APOE, APPL1, AR, ARHGAP15, ARHGDIA, ARHGDIB, ARHGEF1, ARHGEF4, ARHGEF5, ARHGEF6, ARID3A, ARID4A, ARID5A, ARID5B, ARL4D, ARSA, ARSG, ASL, ASNS, ASXL1, ATF2, ATG16L2, ATM, ATP11C, ATP1A3,
ATP2A2, ATP6V0A1, ATP6V0D2, ATP7B, AVPR1A, AZI2, B2M, B3GNT2, B3GNT5, B3GNT6, B4GALT1, B9D1, BACH2, BAD, BAG1, BAG3, BANK1, BATF, BATF3, BAX, BBC3, BBS5, BCL10, BCL11A, BCL11B,
BCL2, BCL2L1, BCL2L11, BCL3, BCL6, BCL6B, BCLAF1, BCR, BGLAP, BHLHE40, BHLHE41, BIRC2, BIRC3, BLNK, BMAL1, BMF, BRAF, BST1, BTK, BTLA, BTRC, BUB1, BUB1B, C1orf198, C3,
C3AR1, C4A, C5AR1, CACNB4, CACYBP, CADM1, CALCRL, CAMK4, CAMP, CARD11, CARM1, CARMIL2, CARTPT, CASP3, CAV1, CBFA2T3, CBFB, CBL, CBLB, CBX2, CCBE1, CCDC171, CCDC86, CCL11, CCL13,
CCL19, CCL25, CCL3L3, CCL5, CCL7, CCN3, CCNB2, CCND3, CCNE1, CCR1, CCR10, CCR2, CCR3, CCR4, CCR5, CCR6, CCR7, CCR9, CD101, CD151, CD19, CD1D, CD200, CD207, CD22,
CD226, CD247, CD27, CD274, CD276, CD28, CD2AP, CD300A, CD300C, CD320, CD34, CD36, CD37, CD3D, CD3E, CD3G, CD4, CD40, CD40LG, CD44, CD47, CD48, CD5, CD5L, CD68,
CD69, CD7, CD70, CD72, CD74, CD79A, CD79B, CD80, CD81, CD83, CD84, CD86, CD8A, CD8B, CDH17, CDH5, CDK5RAP2, CDK6, CDKN1A, CDKN1B, CDKN2A, CDKN2B, CDKN2C, CDS2, CEBPA,
CEBPB, CEBPE, CELSR1, CERK, CERS6, CHD2, CHD7, CHI3L1, CHRNA7, CHRNA9, CHRNB2, CHST1, CHST15, CHST3, CIITA, CISH, CLCA1, CLCN7, CLDN18, CLEC10A, CLEC1B, CLEC2D, CLEC4D, CLEC4E, CLEC4G,
CLEC6A, CLK1, CLPP, CMKLR1, CNN2, CNOT3, CNTF, COL10A1, COMMD3-BMI1, COMT, CORO1A, CP, CPA3, CPAP, CR2, CREBBP, CRH, CRIP3, CRLF2, CRTAM, CSF1, CSF1R, CSF2, CSF2RB, CSF3,
CSF3R, CTBS, CTCF, CTLA4, CTNNB1, CTSD, CTSE, CTSG, CTSK, CTSV, CUX1, CX3CL1, CX3CR1, CXCL10, CXCL12, CXCL14, CXCL16, CXCL6, CXCR2, CXCR4, CXCR5, CYBC1, CYCS, CYLD, CYP19A1,
CYP1A1, CYP27B1, CYTIP, DAPP1, DBNL, DCBLD2, DCC, DCK, DCLRE1C, DCSTAMP, DDIT3, DDX27, DEF6, DGKA, DGKZ, DIAPH1, DIDO1, DKC1, DKK2, DKK3, DLK1, DLL1, DMTF1, DNAJC15, DNASE1L2,
DNMT3B, DNTT, DOCK2, DOCK8, DOK1, DOK3, DRD2, DSG3, DTX1, DUSP1, DUSP10, DUSP4, E2F1, E2F2, E2F4, EBAG9, EBF1, EBI3, EDC4, EEF1A2, EGFR, EGR1, EIF2AK2, EIF2B5, ELF1,
ELF4, ELK4, ELMO1, ELMOD1, EN1, ENTPD1, ENTPD5, ENTPD7, EOMES, EP300, EPAS1, EPG5, EPHB6, EPM2A, EPS15, EPX, ERAP1, ERCC1, ERCC2, ERCC6, ERCC8, ERG, ERN1, ESR1, ESR2,
ESRRA, ETS1, EWSR1, EXO1, F2RL1, F3, FADS1, FARP2, FARSA, FAS, FASLG, FASTK, FBLIM1, FBN1, FBXO4, FBXO7, FCAMR, FCER1A, FCER1G, FCER2, FCGR1A, FCGR2A, FCGR2B, FCMR, FES,
FFAR2, FGF23, FGFR3, FGG, FHIT, FLI1, FLNA, FLT3, FLT3LG, FNIP1, FOS, FOSL2, FOXN1, FOXO3, FOXP1, FOXP2, FOXP3, FOXQ1, FPR2, FSHR, FUS, FUT4, FYB1, FYN, FZD9,
G6PC2, G6PC3, GAB2, GABPA, GABPB2, GADD45A, GADD45B, GADD45G, GALC, GALNT1, GALR2, GAPT, GATA1, GATA3, GBA1, GCLC, GCNT1, GCNT2, GCNT4, GFI1, GFUS, GGT1, GHRHR, GIMAP1-GIMAP5, GIMAP6,
GIT2, GJC2, GJD4, GLB1, GLMP, GNAI2, GNMT, GNPTAB, GNRH1, GON4L, GPC2, GPC3, GPER1, GPR132, GPR15, GPR183, GPR55, GPR68, GPR83, GPRC5C, GPSM3, GRAP, GRAP2, GRHL3, GRN,
GSE1, GSN, GSTZ1, GSX1, H2AX, HAVCR1, HAVCR2, HAX1, HBP1, HCK, HCLS1, HCST, HDC, HELLS, HHEX, HIRA, HIVEP2, HIVEP3, HJV, HLA-A, HLA-DMA, HLA-DOA, HLA-DQA1, HLA-DQB1, HLA-G,
HMGA1, HMGN5, HMOX1, HNRNPLL, HOXA5, HOXB8, HOXC4, HP1BP3, HPRT1, HR, HRG, HRH1, HSD17B11, HSD17B4, HSH2D, HSPG2, HTR3A, HTRA2, IAPP, ICAM1, ICOS, ICOSLG, ID1, ID2, ID3,
IDE, IDO1, IDUA, IER3, IFI44, IFITM1, IFNAR1, IFNAR2, IFNB1, IFNE, IFNG, IFNGR1, IFNGR2, IFT20, IGF2, IGHD, IGHG1, IGHM, IGKC, IGLC1, IGLL1, IKBKG, IKZF1, IKZF3, IL10,
IL10RB, IL11RA, IL12B, IL12RB2, IL13, IL13RA1, IL15, IL15RA, IL17A, IL17C, IL17F, IL17RA, IL17RB, IL18, IL1R1, IL1RN, IL2, IL20RA, IL20RB, IL21, IL21R, IL22, IL23A, IL23R, IL25,
IL27, IL27RA, IL2RA, IL2RB, IL2RG, IL3, IL31RA, IL33, IL33R, IL34, IL36R, IL36RN, IL4, IL4R, IL5, IL5RA, IL6, IL6ST, IL7, IL7R, IL9, IL9R, IMPDH1, IMPDH2, ING1,
INPP4B, INPP5D, INS, IRAK3, IRAK4, IRF1, IRF2, IRF4, IRF8, IRS1, ITFG2, ITGA4, ITGA6, ITGAD, ITGAE, ITGAL, ITGAM, ITGAX, ITGB2, ITGB3, ITGB5, ITGB6, ITGB7, ITK, ITPKB,
JAG2, JAK1, JAK2, JAK3, JAM3, JCHAIN, JDP2, JUND, KAT6A, KAZN, KCNA5, KCNJ12, KDELR1, KDM4C, KDM5A, KDM8, KERA, KIAA1549L, KIFAP3, KISS1R, KIT, KITLG, KL, KLF13, KLF15,
KLF3, KLHDC2, KLHL6, KLRK1, KMT2A, KMT2E, KMT5B, KPTN, KRAS, KSR1, LAG3, LAIR1, LAMA2, LAPTM5, LAT, LAT2, LAX1, LBR, LCK, LCN2, LCP2, LDHA, LDLR, LECT2, LEP,
LEPR, LGALS3, LGALS9B, LGMN, LIF, LIFR, LIG4, LILRB3, LILRB4, LIMD1, LIMK2, LIPA, LITAF, LMO2, LNX1, LRFN2, LRMDA, LRP5, LRRK1, LRRK2, LSP1, LTA, LTB, LTB4R, LTBR,
LUM, LY75, LY86, LY9, LY96, LYL1, LYN, LYST, LYZ, MADCAM1, MAEA, MALT1, MAML1, MAN2A1, MAN2B1, MANBA, MAP3K14, MAP3K2, MAP3K8, MAP4K1, MAP4K3, MAP4K5, MAPK14, MAPK3, MAPK8,
MAPK9, MAPKAPK2, MARCHF1, MARCHF7, MARK2, MAVS, MBP, MC4R, MCF2L, MCL1, MCM4, MCPH1, MDC1, MDK, MDM2, MDM4, MECOM, MED18, MEFV, MERTK, MFAP2, MFAP5, MFNG, MFSD8, MGAT2,
MGAT4B, MIER1, MIF, MINDY1, MIR122, MIR150, MIR155, MIR181D, MIR210, MIR223, MITF, MMP12, MMP19, MMP2, MMP9, MOG, MPG, MPL, MPO, MPZ, MPZL2, MR1, MRAS, MRC1, MRE11,
MRPL54, MS4A1, MSH2, MSI2, MSX2, MTA2, MTARC2, MTHFD1, MTOR, MTSS1, MTUS1, MUC2, MX1, MXD1, MXI1, MYB, MYBL1, MYC, MYCL, MYD88, MYH9, MYL12A, MYO1G, MYO9B, MYSM1,
MYT1L, NAGLU, NAMPT, NBEAL2, NBN, NCAPH2, NCKAP1L, NCOA3, NCOR1, NCOR2, NCR1, NDFIP1, NDST2, NDST3, NDUFS4, NEDD4, NEDD4L, NEDD9, NEU1, NF1, NFAT5, NFATC1, NFATC2, NFATC2IP, NFE2,
NFE2L2, NFIL3, NFKB1, NFKB2, NFKBIA, NFKBIB, NFKBID, NFKBIE, NFKBIZ, NGFR, NHEJ1, NIPAL3, NKX2-3, NLK, NLRC3, NLRC5, NLRP10, NLRP12, NLRP3, NLRP6, NOD2, NOS1, NOS2, NOTCH1, NOTCH2,
NOTCH3, NPC1, NPC2, NPM1, NPR3, NPY1R, NPY2R, NQO1, NQO2, NR1D2, NR3C1, NRAS, NUP98, NXNL1, OED, OGG1, ORAI1, OSCAR, OTUB2, OTUD7B, OXSR1, P2RX5, P2RX7, PAG1, PARL,
PARP14, PARVB, PATZ1, PAWR, PAX1, PAX5, PBX1, PCGF2, PCLAF, PCNA, PCSK1, PDCD1, PDCD1LG2, PDK4, PDLIM7, PEDS1, PELI1, PEX3, PEX7, PFDN1, PGAP3, PGM3, PGR, PHC1, PHYKPL,
PI16, PICALM, PIGR, PIK3AP1, PIK3C2A, PIK3CD, PIK3CG, PIK3R1, PILRA, PIM2, PITPNM1, PITX3, PKN1, PKNOX1, PLA2G10, PLA2G15, PLA2G2D, PLA2G3, PLA2G4A, PLA2G6, PLAC8, PLAT, PLAU, PLCD1, PLCG2,
PLCL2, PLEKHG1, PLEKHM2, PLP1, PLSCR1, PMAIP1, PML, PMS2, PNP, POLB, POLL, POLM, POLQ, POMT1, POSTN, POU1F1, POU2AF1, POU2F2, PPARG, PPIA, PPM1D, PPP3CA, PPP3CB, PPP5C, PRDM1,
PRDM16, PRDX1, PREX1, PRF1, PRG2, PRKAG1, PRKCB, PRKCD, PRKCE, PRKCH, PRKCQ, PRKCZ, PRKDC, PRMT3, PROX1, PRPH2, PRPSAP2, PRSS50, PSAP, PSMB10, PSMB11, PSMB9, PSME3, PSTPIP2, PTCH2,
PTCRA, PTGDR, PTGDR2, PTGDS, PTGER1, PTGER2, PTGER4, PTGS2, PTH, PTHLH, PTN, PTPN11, PTPN13, PTPN2, PTPN22, PTPN6, PTPN9, PTPRC, PTPRCAP, PTPRE, PTPRJ, PTRH2, PTTG1, PYCARD, RAB27A,
RABGEF1, RAC2, RAD50, RAF1, RAG1, RAG2, RALB, RAP1A, RARRES2, RASA3, RASGRP1, RASGRP3, RASSF2, RASSF5, RB1, RBBP7, RBP1, RC3H1, RCAN1, REG3G, REL, RELA, RELB, REV1, REV3L,
RFTN1, RFX5, RGS1, RGS10, RGS13, RGS2, RGS3, RGS5, RHBDD3, RHBDF2, RHO, RHOG, RHOH, RIC1, RIF1, RIGI, RIOX2, RIPK1, RIPK2, RNASE10, RNF128, RNF168, RNF8, RORC, RPA1,
RPL22, RPL27A, RRAS, RRAS2, RSAD2, RUNX1, RUNX2, RUNX3, RUVBL2, RXRA, S100A9, S1PR1, S1PR2, S1PR5, SAC3D1, SACK1G, SAMD9L, SAMSN1, SAP130, SASH3, SATB1, SBNO2, SCARF1, SCMH1, SCTR,
SCYL1, SELE, SELENOK, SELL, SELP, SELPLG, SEMA4A, SEMA4D, SEMA5B, SENP1, SEPTIN8, SERPINB1, SERPINB2, SERPINB9, SERPINE1, SERPINI2, SETD1A, SETD5, SETDB1, SETMAR, SFN, SFRP1, SFTPD, SGMS1, SGMS2,
SGO1, SGPL1, SH2B2, SH2B3, SH2D1A, SH2D2A, SH2D3C, SH3BP2, SHARPIN, SHCBP1, SIAE, SIGLEC1, SIGLEC10, SIGLEC15, SIGLEC8, SIN3B, SIPA1, SIRPA, SIRT1, SIRT2, SIRT6, SIRT7, SIT1, SKAP1, SKAP2,
SKIL, SKP2, SLA, SLC19A1, SLC29A3, SLC35C1, SLC37A4, SLC39A3, SLC4A2, SLC4A4, SLCO1A2, SLPI, SLX4, SMAD3, SMAD7, SMAP1, SMARCAL1, SMC3, SMPD1, SMS, SNAI2, SOAT1, SOCS1, SOCS3, SORBS1,
SOS1, SOX13, SOX4, SP3, SPARC, SPEN, SPHK1, SPHK2, SPI1, SPIB, SPIC, SPINK5, SPN, SPNS2, SPP1, SPPL2A, SPRED1, SPTA1, SQSTM1, SRGN, SRPX, SRSF4, SSBP2, SSTR4, ST14,
ST3GAL4, ST6GAL1, ST8SIA1, STAT1, STAT2, STAT3, STAT4, STAT5A, STAT5B, STAT6, STEAP4, STK17B, STK4, STX11, SUCNR1, SUCO, SUMF1, SUZ12, SWAP70, SYK, SYTL1, TAC4, TACC3, TAL1, TANK,
TAP1, TAP2, TAPBP, TBATA, TBC1D10C, TBK1, TBX21, TBXT, TCF12, TCF3, TCF4, TCF7, TCIRG1, TDP2, TERC, TESPA1, TET1, TET2, TFAP4, TGFB1, TGFBI, TGM2, THBS1, THEMIS, THRA,
THRB, TICAM1, TIGIT, TIMD4, TIMMDC1, TIMP1, TIMP2, TINF2, TIPE2, TIRAP, TLR2, TLR4, TLR5, TLR7, TLR8, TLR9, TLX1, TMC6, TMEM127, TMEM64, TMEM98, TMUB1, TNF, TNFAIP3, TNFRSF10A,
TNFRSF11A, TNFRSF11B, TNFRSF13B, TNFRSF13C, TNFRSF14, TNFRSF17, TNFRSF18, TNFRSF1A, TNFRSF1B, TNFRSF21, TNFRSF25, TNFRSF4, TNFRSF8, TNFRSF9, TNFSF10, TNFSF11, TNFSF12, TNFSF13, TNFSF13B, TNFSF14, TNFSF15, TNFSF4, TNIP1, TOB2, TOM1L2,
TOMM5, TOX, TP53, TP53BP1, TPP2, TPSAB1, TRAF1, TRAF2, TRAF3, TRAF3IP2, TRAF3IP3, TRAF5, TRAF6, TRBV14, TRDMT1, TREM1, TRIB1, TRIB2, TRIM21, TRPM2, TRPM4, TRPV5, TSC22D3, TSHR, TSLP,
TSPAN2, TSPAN32, TSPAN33, TTC7A, TUSC2, TWSG1, TXNIP, TYK2, TYROBP, UACA, UBE2B, UBE2N, UNC13D, UNC93B1, UNG, URI1, USP18, USP21, USP25, USP42, VAV1, VAV2, VCAM1, VCF1, VCP,
VDR, VEGFA, VHL, VPREB1, VTCN1, WAS, WDR1, WDR37, WDTC1, WHRN, WIPF1, WNT1, WNT4, WTAP, WWOX, XBP1, XCL1, XCR1, XPA, XPNPEP1, XRCC5, XRCC6, XYLT1, ZAP70, ZBTB1,
ZBTB16, ZBTB32, ZBTB46, ZBTB7A, ZBTB7B, ZC3H12A, ZC3H12D, ZC3HC1, ZDHHC13, ZEB1, ZFP36, ZFP36L2, ZFPM1, ZNF175, ZNF205, ZNF318, ZNF335, ZP1
